GO term: 3-methylbutanoyl-CoA dehydrogenase activity
Species: Canis lupus familiaris
Database: Gene Ontology annotations
Description: Catalysis of the reaction: 3-methylbutanoyl-CoA + H+ + oxidized [electron-transfer flavoprotein] = 3-methyl-(2E)-butenoyl-CoA + reduced [electron-transfer flavoprotein].
Identifier: GO:0008470
Synonyms: isovaleryl-CoA dehydrogenase activity
Parent terms: is a short-chain fatty acyl-CoA dehydrogenase activity
Aspect: molecular function
Evidence codes: IEA electronic annotation

Genes annotated directly (1):
- IVD (isovaleryl-CoA dehydrogenase): enables, IEA
